TGIF2 (TGFB induced factor homeobox 2)
Homo sapiens, DoRothEA

Confidence scale: A (highest, curated) to E (lowest, predicted from motifs or co-expression)

Confidence C, negative mode of regulation (19):
IST1, COQ8A, NFKB2, HMGXB3, ASXL1, PRR3, RPL3, DPAGT1, ZSCAN2, SEPTIN9, NELFA, OGFR, TCIRG1, ZBTB2, MSH6, AKAP1, SMOX, EEIG1, AHCY
